Organism: Homo sapiens
Source: Human Phenotype Ontology gene annotations

Genes with this phenotype in their diseases (2):
- TBXAS1 (thromboxane A synthase 1): ghosal hematodiaphyseal dysplasia (OMIM:231095, 11/11)
- SETBP1 (SET binding protein 1): Schinzel-Giedion midface retraction syndrome (OMIM:269150)

Further genes annotated to more specific terms (11):
- ANO5 (anoctamin 5)
- MTAP (methylthioadenosine phosphorylase)
- CSF1R (colony stimulating factor 1 receptor)
- CA2 (carbonic anhydrase 2)
- TNFRSF11A (TNF receptor superfamily member 11a)
- FLNA (filamin A)
- SOST (sclerostin)
- GNAS (GNAS complex locus)
- STX16 (syntaxin 16)
- TGFB1 (transforming growth factor beta 1)
- TNFSF11 (TNF superfamily member 11)

Phenotype: Increased density of long bones
An abnormal increase in the bone density of the long bones.
Identifier: HP:0006392
Parent terms: is a Increased bone mineral density; is a Abnormal long bone morphology
Child terms with annotated genes: Diaphyseal sclerosis (9); Osteosclerosis of the ulna (1); Increased density of long bone diaphyses (1)
